regulation of axonogenesis
Bos taurus, Gene Ontology annotations

Any process that modulates the frequency, rate or extent of axonogenesis, the generation of an axon, the long process of a neuron.

Identifier: GO:0050770
Parent terms: is a regulation of neuron projection development; is a regulation of anatomical structure morphogenesis
Regulates: regulates axonogenesis
Child terms with annotated genes: regulation of axon diameter (1); regulation of collateral sprouting (4); negative regulation of axonogenesis (11); positive regulation of axonogenesis (22)
Aspect: biological process
Evidence codes: IBA biological aspect of ancestor; IEA electronic annotation; ISS sequence or structural similarity

Genes annotated directly (6):
- LRRC4C (leucine rich repeat containing 4C): involved in, IBA; IEA
- PAK1 (p21 (RAC1) activated kinase 1): involved in, IBA
- ARHGAP35 (Rho GTPase activating protein 35): involved in, IBA; IEA
- PAK3 (p21 (RAC1) activated kinase 3): involved in, IBA
- CHN1 (chimerin 1): involved in, ISS
- PAK2 (p21 (RAC1) activated kinase 2): involved in, IBA

Genes annotated directly: involved in, IEA (4):
EPHA4, MARK2, PLXNA3, SLIT2

Further genes annotated to more specific terms (33):
BMPR2, CDH2, CDKL3, DIP2B, DSCAM, EFNA5, EFNB3, EPHA7, GDI1, ISLR, ISLR2, JUP, LRP4, MAP2, MAP3K13, MAP6, MEGF8, MT3, NEFL, PLXNB1, PLXNB3, PLXND1, POU4F2, PTPRS, RTN4,
SEMA3G, SEMA4D, SEMA7A, SHOX2, SLITRK1, TWF2, VIM, ZFYVE27
